Organism: Homo sapiens
Source: miEAA, miRTarBase mature

microRNAs (18):
hsa-miR-215-5p, hsa-miR-222-3p, hsa-miR-142-3p, hsa-miR-1226-3p, hsa-miR-192-5p, hsa-miR-328-3p, hsa-miR-92a-3p, hsa-miR-93-3p, hsa-miR-146a-5p, hsa-miR-193b-3p, hsa-miR-146b-5p, hsa-miR-146b-3p, hsa-miR-423-3p, hsa-miR-17-5p, hsa-miR-744-5p, hsa-miR-21-5p, hsa-miR-330-5p, hsa-miR-132-3p

microRNA set: IRAK1
